GO term: tRNA dihydrouridine synthesis
Species: Canis lupus familiaris
Database: Gene Ontology annotations
Description: The process whereby a uridine in a transfer RNA is converted to dihydrouridine.
Identifier: GO:0002943
Parent terms: is a tRNA modification
Aspect: biological process
Evidence codes: IBA biological aspect of ancestor; IEA electronic annotation

Genes annotated directly (4):
- DUS1L (dihydrouridine synthase 1 like): involved in, IEA
- DUS2 (dihydrouridine synthase 2): involved in, IBA; IEA
- DUS3L (dihydrouridine synthase 3 like): involved in, IEA
- DUS4L (dihydrouridine synthase 4 like): involved in, IEA
